Disease: Neoplastic Cell Transformation
Species: Mus musculus
Database: Rat Genome Database disease ontology annotations
Description: Cell changes manifested by escape from control mechanisms, increased growth potential, alterations in the cell surface, karyotypic abnormalities, morphological and biochemical deviations from the norm, and other attributes conferring the ability to invade, metastasize, and kill.
Identifier: DOID:9007608
Synonyms: ACTFS; Cell Neoplastic Transformations; tumorigenic transformation; tumorigenic transformations
Parent terms: is a Carcinogenesis
Child terms with annotated genes: Blast Crisis (6)
Evidence codes: EXP inferred from experiment; ISO sequence orthology

Genes annotated directly (146):
- Slc2a1 (solute carrier family 2 (facilitated glucose transporter), member 1): ISO from CTD PMID:11953883
- Phgdh (3-phosphoglycerate dehydrogenase): ISO from CTD PMID:21804546
- Trp53 (transformation related protein 53): EXP from CTD PMID:22009531; ISO from CTD PMID:15550242
- Nfe2l2 (nuclear factor, erythroid derived 2, like 2): ISO from CTD PMID:35124418
- Eif3i (eukaryotic translation initiation factor 3, subunit I): ISO from CTD PMID:11830523
- Arl6ip5 (ADP-ribosylation factor-like 6 interacting protein 5): ISO from CTD PMID:29545876
- Cat (catalase): ISO from CTD PMID:20516118
- Vim (vimentin): ISO from CTD PMID:24014025
- Mir34b (microRNA 34b): ISO from CTD PMID:21339737
- Vegfa (vascular endothelial growth factor A): ISO from CTD PMID:30090327
- Parg (poly (ADP-ribose) glycohydrolase): ISO from CTD PMID:25628927
- Mir205 (microRNA 205): ISO from CTD PMID:22048643
- Igbp1 (immunoglobulin (CD79A) binding protein 1): ISO from CTD PMID:21339737
- Myc (Myc proto-oncogene, bHLH transcription factor): ISO from CTD PMID:12115494
- Pgbd5 (piggyBac transposable element derived 5): ISO from CTD PMID:28504702
- Ptk2 (PTK2 protein tyrosine kinase 2): ISO from CTD PMID:23804419
- Esr1 (estrogen receptor 1 (alpha)): ISO from CTD PMID:24014025
- Cdh1 (cadherin 1): ISO from CTD PMID:24014025
- Mir92b (microRNA 92b): ISO from CTD PMID:22048643
- Nt5e (5' nucleotidase, ecto): ISO from CTD PMID:34773529
- Esr2 (estrogen receptor 2 (beta)): ISO from CTD PMID:22398780
- Lin28a (lin-28 homolog A): ISO from CTD PMID:19483683
- Gsk3b (glycogen synthase kinase 3 beta): ISO from CTD PMID:29626521
- Pdcd4 (programmed cell death 4): ISO from CTD PMID:27323401
- Mmp14 (matrix metallopeptidase 14 (membrane-inserted)): ISO from CTD PMID:23804419
- Ctbp2 (C-terminal binding protein 2): ISO from CTD PMID:28414304
- Mir25 (microRNA 25): ISO from CTD PMID:22048643
- Zeb2 (zinc finger E-box binding homeobox 2): ISO from CTD PMID:21954225
- Git1 (GIT ArfGAP 1): ISO from CTD PMID:28100775
- Pim1 (Pim1, proto-oncogene, serine/threonine kinase): ISO from CTD PMID:23565217
- Mir221 (microRNA 221): ISO from CTD PMID:22048643
- Mir320 (microRNA 320): ISO from CTD PMID:22048643
- Akr1c21 (aldo-keto reductase family 1, member C21): ISO from CTD PMID:19696165
- Mir155 (microRNA 155): ISO from CTD PMID:28688901
- Atf3 (activating transcription factor 3): ISO from CTD PMID:34364923
- Myd88 (myeloid differentiation primary response gene 88): ISO from CTD PMID:24362818
- Irs1 (insulin receptor substrate 1): ISO from CTD PMID:23748240
- Jun (Jun proto-oncogene, AP-1 transcription factor subunit): ISO from CTD PMID:21726611
- Cdkl2 (cyclin dependent kinase like 2): ISO from CTD PMID:25333262
- Mycn (Mycn proto-oncogene, bHLH transcription factor): ISO from CTD PMID:22286764
- Mir374b (microRNA 374b): ISO from CTD PMID:22048643
- Lin28b (lin-28 homolog B): ISO from CTD PMID:19483683
- Krt15 (keratin 15): ISO from CTD PMID:22011395
- Tlx1 (T cell leukemia, homeobox 1): ISO from CTD PMID:20972433
- Pten (phosphatase and tensin homolog): ISO from CTD PMID:28823542
- Mir143 (microRNA 143): ISO from CTD PMID:26721309
- Krt14 (keratin 14): ISO from CTD PMID:22011395
- Sod2 (superoxide dismutase 2, mitochondrial): ISO from CTD PMID:20516118
- Epas1 (endothelial PAS domain protein 1): ISO from CTD PMID:23333640
- Fos (Fos proto-oncogene, AP-1 transcription factor subunit): ISO from CTD PMID:8777434
- Chrna9 (cholinergic receptor, nicotinic, alpha polypeptide 9): ISO from CTD PMID:30259641
- Ebf1 (early B cell factor 1): ISO from CTD PMID:24362818
- Actg1 (actin, gamma, cytoplasmic 1): ISO from CTD PMID:25401301
- Mir106a (microRNA 106a): ISO from CTD PMID:20889678
- Sp1 (trans-acting transcription factor 1): ISO from CTD PMID:22009531
- Foxa1 (forkhead box A1): ISO from CTD PMID:32717239
- Ehmt2 (euchromatic histone lysine N-methyltransferase 2): ISO from CTD PMID:29391238
- Meg3 (maternally expressed 3): ISO from CTD PMID:34520792
- Nsd2 (nuclear receptor binding SET domain protein 2): ISO from CTD PMID:24076604
- Kras (Kras proto-oncogene, GTPase): ISO from CTD PMID:27510461
- Prom1 (prominin 1): ISO from CTD PMID:29626521
- Mmp9 (matrix metallopeptidase 9): ISO from CTD PMID:14700523
- Phlpp1 (PH domain and leucine rich repeat protein phosphatase 1): ISO from CTD PMID:21750348
- Ocln (occludin): ISO from CTD PMID:24014025
- Mir21a (microRNA 21a): ISO from CTD PMID:26101800
- Apc (APC, WNT signaling pathway regulator): ISO from CTD PMID:19092804
- Akr1c20 (aldo-keto reductase family 1, member C20): ISO from CTD PMID:19696165
- Nfkb1 (nuclear factor of kappa light polypeptide gene enhancer in B cells 1, p105): ISO from CTD PMID:20516118
- Mir200b (microRNA 200b): ISO from CTD PMID:21292642
- Parp1 (poly (ADP-ribose) polymerase family, member 1): ISO from CTD PMID:33771647
- Slc40a1 (solute carrier family 40 (iron-regulated transporter), member 1): ISO from CTD PMID:21785164
- Hmgn1 (high mobility group nucleosomal binding domain 1): ISO from CTD PMID:24747640
- Nrg1 (neuregulin 1): ISO from CTD PMID:19617202
- Hif1a (hypoxia inducible factor 1, alpha subunit): ISO from CTD PMID:29501572
- Ezh2 (enhancer of zeste 2 polycomb repressive complex 2 subunit): ISO from CTD PMID:29391238
- Akr1c18 (aldo-keto reductase family 1, member C18): ISO from CTD PMID:19696165
- Wfdc21 (WAP four-disulfide core domain 21): ISO from CTD PMID:34953898
- Alk (anaplastic lymphoma kinase): ISO from CTD PMID:22286764
- Mir15b (microRNA 15b): ISO from CTD PMID:22048643
- Gclc (glutamate-cysteine ligase, catalytic subunit): ISO from CTD PMID:30940545
- Mir34c (microRNA 34c): ISO from CTD PMID:24362009
- Mir29a (microRNA 29a): ISO from CTD PMID:22048643
- Tnfaip3 (tumor necrosis factor, alpha-induced protein 3): ISO from CTD PMID:24362818
- Sod1 (superoxide dismutase 1, soluble): ISO from CTD PMID:21742780
- Wnt5a (WNT family member 5A): ISO from CTD PMID:19061910
- Errfi1 (ERBB receptor feedback inhibitor 1): ISO from CTD PMID:28688920
- Tgfb1 (transforming growth factor, beta 1): ISO from CTD PMID:20172950
- Cxcr4 (C-X-C motif chemokine receptor 4): ISO from CTD PMID:23743303
- Slc16a1 (solute carrier family 16 (monocarboxylic acid transporters), member 1): ISO from CTD PMID:11953883
- Krt5 (keratin 5): ISO from CTD PMID:22011395
- Por (cytochrome p450 oxidoreductase): ISO from CTD PMID:15089088
- Mir185 (microRNA 185): ISO from CTD PMID:22048643
- Stat3 (signal transducer and activator of transcription 3): ISO from CTD PMID:25970160
- Kcnd2 (potassium voltage-gated channel, Shal-related family, member 2): ISO from CTD PMID:34418280
- E4f1 (E4F transcription factor 1): ISO from CTD PMID:30506647
- Mir654 (microRNA 654): ISO from CTD PMID:28030816
- Krt19 (keratin 19): ISO from CTD PMID:22011395
- Pxn (paxillin): ISO from CTD PMID:28100775
- Ncf1 (neutrophil cytosolic factor 1): ISO from CTD PMID:21742780
- Notch1 (notch 1): ISO from CTD PMID:22011395
- Ccnd1 (cyclin D1): ISO from CTD PMID:21726611
- Loxl2 (lysyl oxidase-like 2): ISO from CTD PMID:24014025
- Eno2 (enolase 2, gamma neuronal): ISO from CTD PMID:22613180
- Mapk8 (mitogen-activated protein kinase 8): ISO from CTD PMID:21726611
- Igf2bp1 (insulin-like growth factor 2 mRNA binding protein 1): ISO from CTD PMID:34974052
- Mir99b (microRNA 99b): ISO from CTD PMID:22048643
- Nos2 (nitric oxide synthase 2, inducible): ISO from CTD PMID:14700523
- Trp63 (transformation related protein 63): ISO from CTD PMID:22011395
- Ctnnd2 (catenin delta 2): ISO from CTD PMID:23917401
- Suv39h1 (suppressor of variegation 3-9 1): ISO from CTD PMID:29391238
- Ctnnb1 (catenin beta 1): ISO from CTD PMID:29626521
- Cd34 (CD34 antigen): ISO from CTD PMID:22011395
- Hras (Hras proto-oncogene, GTPase): ISO from CTD PMID:12115494
- Aldh1a1 (aldehyde dehydrogenase family 1, subfamily A1): ISO from CTD PMID:26783756
- Mdm2 (MDM2 proto-oncogene): ISO from OMIM; ISO from CTD PMID:15550242
- Mir30d (microRNA 30d): ISO from CTD PMID:22048643
- Bcl2 (B cell leukemia/lymphoma 2): ISO from CTD PMID:22666341
- Muc1 (mucin 1, transmembrane): ISO from CTD PMID:22457794
- Nanog (Nanog homeobox): ISO from CTD PMID:29626521
- Mitf (melanogenesis associated transcription factor): ISO from CTD PMID:25401301
- Malat1 (metastasis associated lung adenocarcinoma transcript 1 (non-coding RNA)): ISO from CTD PMID:26735578
- H19 (H19, imprinted maternally expressed transcript): ISO from CTD PMID:32739445
- Il6 (interleukin 6): ISO from CTD PMID:23593346
- Mir191 (microRNA 191): ISO from CTD PMID:22048643
- Mir877 (microRNA 877): ISO from CTD PMID:22048643
- Snai1 (snail family zinc finger 1): ISO from CTD PMID:24014025
- Mir146 (microRNA 146): ISO from CTD PMID:22048643
- Fn1 (fibronectin 1): ISO from CTD PMID:24014025
- Tfrc (transferrin receptor): ISO from CTD PMID:21785164
- Cldn1 (claudin 1): ISO from CTD PMID:24014025
- Rac1 (Rac family small GTPase 1): ISO from CTD PMID:22011395
- Il7r (interleukin 7 receptor): ISO from CTD PMID:21892159
- Igf1r (insulin-like growth factor I receptor): ISO from CTD PMID:23748240
- Edn1 (endothelin 1): ISO from CTD PMID:25194819
- Rela (Rela proto-oncogene, NFKB subunit): ISO from CTD PMID:23069812
- Cxcl15 (C-X-C motif chemokine ligand 15): ISO from CTD PMID:22015448
- Egf (epidermal growth factor): ISO from CTD PMID:12687016
- Tsc22d1 (TSC22 domain family, member 1): ISO from CTD PMID:15089088
- Brca1 (breast cancer 1, early onset): ISO from CTD PMID:22048643
- Satb2 (special AT-rich sequence binding protein 2): ISO from CTD PMID:26780400
- Jak2 (Janus kinase 2): ISO from CTD PMID:35568132
- Mirlet7c-1 (microRNA let7c-1): ISO from CTD PMID:24704393
- Mir190a (microRNA 190a): ISO from CTD PMID:21750348
- Kcnh2 (potassium voltage-gated channel, subfamily H (eag-related), member 2): ISO from CTD PMID:24830940
- Zeb1 (zinc finger E-box binding homeobox 1): ISO from CTD PMID:21954225
- Lgals3 (lectin, galactose binding, soluble 3): ISO from CTD PMID:16322222

Further genes annotated to more specific terms (5):
Aicda, Bcr, Hmox1, Mir150, Tcn2
